Organism: Homo sapiens
Source: DisGeNET, all sources
Class: Disease or Syndrome

Score 0.1 to 0.3 (1):
SERPINF1

Score below 0.1, mostly text-mined (37):
- VEGFA (vascular endothelial growth factor A)
- MTHFR (methylenetetrahydrofolate reductase)
- F2 (coagulation factor II, thrombin)
- F5 (coagulation factor V)
- SERPINC1 (serpin family C member 1)
- COX8A (cytochrome c oxidase subunit 8A)
- PLXNA2 (plexin A2)
- ADM (adrenomedullin)
- AGTR1 (angiotensin II receptor type 1)
- ERG (ETS transcription factor ERG)
- GH1 (growth hormone 1)
- ICAM1 (intercellular adhesion molecule 1)
- IL6 (interleukin 6)
- LCN2 (lipocalin 2)
- LOXL1 (lysyl oxidase like 1)
- LPA (lipoprotein(a))
- MMP2 (matrix metallopeptidase 2)
- MYP2 (myopia 2 (high grade, autosomal dominant))
- NDUFAB1 (NADH:ubiquinone oxidoreductase subunit AB1)
- PNP (purine nucleoside phosphorylase)
- SERPINE1 (serpin family E member 1)
- PGF (placental growth factor)
- PLA2G1B (phospholipase A2 group IB)
- PLA2G2A (phospholipase A2 group IIA)
- S100A12 (S100 calcium binding protein A12)
- VWF (von Willebrand factor)
- PLA2G6 (phospholipase A2 group VI)
- APLN (apelin)
- RAMP2 (receptor activity modifying protein 2)
- SEMA3A (semaphorin 3A)
- HPSE (heparanase)
- MTMR11 (myotubularin related protein 11)
- LUC7L3 (LUC7 like 3 pre-mRNA splicing factor)
- CPAT1 (cerebral palsy, ataxic 1)
- CIAO3 (cytosolic iron-sulfur assembly component 3)
- PRXL2A (peroxiredoxin like 2A)
- C20orf181 (chromosome 20 putative open reading frame 181)

Disease: Central retinal vein occlusion
UMLS: C0154841
